# Mouth Abnormalities

Organism: Homo sapiens
Source: Rat Genome Database disease ontology annotations
Further genes annotated only to more specific terms: 304
Evidence codes: EXP inferred from experiment; IAGP association of genotype and phenotype

Congenital absence of or defects in structures of the mouth.

Genes annotated directly (2):
- GSTM1 (glutathione S-transferase mu 1): susceptibility, IAGP PMID:16521944
- PCSK5 (proprotein convertase subtilisin/kexin type 5): EXP from CTD PMID:18519639

Shown not to apply (1):
GSTT1

Identifier: DOID:9001018
Synonyms: Mouth Abnormality
Parent terms: is a mouth disease; is a Stomatognathic System Abnormalities
Child terms with annotated genes: orofacial cleft (283); temtamy preaxial brachydactyly syndrome (1); gingival fibromatosis (11); cleft palate-lateral synechia syndrome (1); cleft palate (212); Taurodontism, Microdontia, and Dens Invaginatus (1); Macrostomia (2); Microstomia (1); Velopharyngeal Insufficiency (15); cleft lip (83)
